Organism: Homo sapiens
Source: ChEA3 tissue library, breast
Content: genes co-expressed with the factor in samples of this tissue

Co-expressed genes (300):
ARHGAP21, CASP3, TCF12, LRP6, SH3GLB1, FAM135A, BMP2K, BRWD3, KLF12, ZFP28, VCL, RNF217, TFCP2, SLMAP, FMNL2, FAT1, PNMA8A, LRRC8C, ZNF582, RP11-835E18.4, CCDC82, CTTNBP2NL, SLC71A1, FNDC3B, PRICKLE1,
MACF1, SGCE, ANO6, G3BP2, TMED5, FBXO30, MTAP, MOB1B, PDGFC, PKN2, GNPDA2, ATP2C1, MPZL1, ADD3, TCEAL8, PTAR1, RNF38, ZNF532, ADGRL2, LRRC8D, USP24, RAB8B, ERC1, ITGB1, LYST,
CLIC4, SACM1L, ABLIM1, MAML2, HSD17B12, KIRREL1, DOCK4, MTMR10, PRKD3, ZNF644, C1GALT1, YOD1, SWAP70, NAB1, ZNF655, MFSD6, VANGL2, PANX1, CLCN3, PBRM1, MAP4K5, USO1, L3MBTL3, ATF7IP, CDK14,
RCBTB2, TRIM2, JRKL, TRAPPC11, ACVR1, LHFPL2, CEP170, MSN, ATL1, PTPN12, ATP10D, PJA1, SLFN12, SERTAD2, RNF111, UBA3, TMBIM1, NPAT, GNAI1, CDS2, TPP1, ANKRD17, RPS6KC1, SH3PXD2A, ZBED4,
FAM171A1, CCSER2, WDR44, STX7, KIDINS220, ZFYVE9, PIK3C3, RASAL2, DAB2, DSC2, WWTR1, AFF1, CAP1, CDC14B, MIER1, LAMC1, GSPT2, ERAP1, SEPTIN11, KLF3, ITGA4, DNAJB4, WNK1, BTBD3, CNN3,
DOCK7, ZFHX4, TPP2, CRYBG3, MTMR2, SMARCA1, HIPK3, SESTD1, LRP12, GCNT2, TUT4, RBFOX2, GLIS3, CDK6, LLNLR-285B5.1, MID1, GK, PIKFYVE, EHBP1, MBNL1, ADAMTS3, IRF2, PPFIBP1, GLS, ATP2B4,
ADAM10, PJA2, UTRN, MAP3K4, SLC17A5, RFX3, ZNHIT6, PRNP, SSH2, APP, MAPRE2, BICD1, ZNF608, HYCC1, FBXL4, ZNF569, COL12A1, GSTA4, BIRC2, JAG1, GPR180, HIVEP2, DSE, ZC4H2, ENDOD1,
CALU, MALT1, HDAC9, ZNF649, ATF2, ZNF189, PLA2G4A, ZMYM4, RNF152, RHBDD1, PELI1, MORC3, SPRY2, F2R, ARL6IP5, QSER1, GPX8, HIVEP1, FNDC3A, SESN3, KIF1B, MCTP1, SIRPA, KLHL15, LGR4,
FGD6, STON2, TDRP, CAMK2D, KCNQ5, PIBF1, KCTD7, LCA5, BPGM, SPART, ZEB2, ARHGAP42, GOLGA7, STAM, ANKRD33B, NIBAN1, LMAN1, LAMP2, MKLN1, C21orf91, EFCAB7, TRAM1, MLLT11, UBA6, IFNGR1,
FOXJ2, RAP2A, SAMD8, ARSB, EHF, SPRED1, LIG4, ADAM17, BACH1, ARHGEF3, LEPROT, MTMR12, MEF2A, PAFAH1B1, ETV6, MSANTD3-TMEFF1, MSRB3, APPL1, RNMT, DPYD, SLC9A9, RP2, GPX7, TNFRSF21, SDHAF3,
SGCB, MARK1, UBASH3B, ITGA9, NIN, PLS3, CYP7B1, CREB5, CYP39A1, PSME4, DZIP1, APAF1, SLC39A10, VLDLR, EXTL2, TES, ABCC4, MEF2C, CREB3L2, GLIPR1, TP53BP2, ZNF542P, UHRF2, SSR1, RAPGEF5,
ZNF658, DPYSL2, MBNL2, PDCD1LG2, ADAM9, CTC-325H20.7, BEX4, CHST3, ZNF512, USP28, BNIP2, JAM3, NRDC, PCGF5, SLAIN2, PAM, CNST, HEPH, MED14, WLS, CDIP1, TRIM5, RCN1, C9orf72, RSPRY1

Transcription factor: ZNF518B (zinc finger protein 518B)
